# LRR domain binding

Organism: Homo sapiens
Source: miEAA, miRPathDB GO Molecular function mature

microRNAs (1):
hsa-miR-3692-3p
